Organism: Rattus norvegicus
Source: miRecords validated targets

Validated targets (1):
- Limk1 (LIM domain kinase 1): PMID 16421561

microRNA: mmu-miR-134
